# Fibrinogen, CTCAE

Organism: Homo sapiens
Source: DisGeNET, all sources
Class: Finding

Score 0.1 to 0.3 (26):
CPS1, FGA, FGB, FGG, HGFAC, IL1R1, IL6R, IRF1, PLEC, SLC22A4, SLC22A5, FARP2, TOMM7, DCHS2, DIP2B, MS4A6A, CHD9, SPPL2A, NLRP3, CD300LF, JMJD1C, RAB37, CARINH, MIR3936HG, TH2LCRR,
LINC02863

UMLS: C1561955
